Organism: Gallus gallus
Source: Gene Ontology annotations
Aspect: molecular function
Evidence codes: IBA biological aspect of ancestor; IEA electronic annotation

Genes annotated directly (1):
- SLC37A3 (solute carrier family 37 member 3): enables, IBA; IEA

Genes annotated directly: enables, IEA (8):
- ABCC1 (ATP binding cassette subfamily C member 1)
- SLC43A3 (solute carrier family 43 member 3)
- RALBP1 (ralA binding protein 1)
- ABCC5 (ATP binding cassette subfamily C member 5)
- SLC47A1 (solute carrier family 47 member 1)
- ABCB1LA (ATP-binding cassette, sub-family B (MDR/TAP), member 1-like A)
- SLC31A1 (solute carrier family 31 member 1)
- SLC47A2 (solute carrier family 47 member 2)

Further genes annotated to more specific terms (10):
ABCA3, ABCB11, ABCB5, ABCC10, ABCC13, ABCC2, ABCC3, ABCC4, SLC19A1, SLC46A1

GO term: xenobiotic transmembrane transporter activity
Enables the directed movement of a xenobiotic from one side of a membrane to the other. A xenobiotic is a compound foreign to the organism exposed to it. It may be synthesized by another organism (like ampicilin) or it can be a synthetic chemical.
Identifier: GO:0042910
Parent terms: is a transmembrane transporter activity
Child terms with annotated genes: ABC-type xenobiotic transporter activity (12); methotrexate transmembrane transporter activity (2)
